Organism: Xenopus tropicalis
Source: Alliance of Genome Resources disease annotations
Evidence codes: IEA electronic annotation

Associated genes (28):
- apaf1 (apoptotic peptidase activating factor 1): marker via orthology, IEA based on Apaf1 (Rno)
- kit (KIT proto-oncogene receptor tyrosine kinase): implicated via orthology, IEA based on KIT (Hsa)
- xdh (xanthine dehydrogenase): implicated via orthology, IEA based on Xdh (Rno)
- mapk1 (mitogen-activated protein kinase 1): implicated via orthology, IEA based on Mapk1 (Rno)
- bcl2 (B-cell CLL/lymphoma 2): marker via orthology, IEA based on Bcl2 (Rno)
- mgmt (O-6-methylguanine-DNA methyltransferase): implicated via orthology, IEA based on MGMT (Hsa)
- fgfr3 (fibroblast growth factor receptor 3 (achondroplasia, thanatophoric dwarfism)): implicated via orthology, IEA based on FGFR3 (Hsa)
- hif1a (hypoxia inducible factor 1 subunit alpha): marker via orthology, IEA based on Hif1a (Rno)
- gsr (glutathione reductase): marker via orthology, IEA based on Gsr (Rno)
- nos3 (nitric oxide synthase 3): marker via orthology, IEA based on Nos3 (Rno)
- plaat4 (phospholipase A and acyltransferase 4): marker via orthology, IEA based on PLAAT3 (Hsa)
- fas (Fas cell surface death receptor): marker via orthology, IEA based on FAS (Hsa)
- casp3.2 (caspase 3, gene 2): marker via orthology, IEA based on Casp3 (Rno)
- g6pd (glucose-6-phosphate dehydrogenase): marker via orthology, IEA based on G6pd (Rno)
- casp9 (caspase 9): marker via orthology, IEA based on Casp9 (Rno)
- ireb2 (iron responsive element binding protein 2): marker via orthology, IEA based on Ireb2 (Rno)
- uchl5 (ubiquitin C-terminal hydrolase L5): marker via orthology, IEA based on Uchl5 (Rno)
- bcl10 (BCL10, immune signaling adaptor): implicated via orthology, IEA based on BCL10 (Hsa)
- hmox1 (heme oxygenase 1): implicated via orthology, IEA based on Hmox1 (Rno)
- stk11 (serine/threonine kinase 11): implicated via orthology, IEA based on STK11 (Hsa)
- pcna (proliferating cell nuclear antigen): marker via orthology, IEA based on PCNA (Hsa)
- ccna1 (cyclin A1): marker via orthology, IEA based on CCNA1 (Hsa)
- rnf4 (ring finger protein 4): marker via orthology, IEA based on RNF4 (Hsa)
- fto (FTO alpha-ketoglutarate dependent dioxygenase): marker via orthology, IEA based on Fto (Rno)
- sall4 (spalt-like transcription factor 4): marker via orthology, IEA based on SALL4 (Hsa)
- gstm1 (glutathione S-transferase mu 1): implicated via orthology, IEA based on GSTM1 (Hsa)
- bax (BCL2-associated X protein): marker via orthology, IEA based on Bax (Rno)
- ccnd2 (cyclin D2): marker via orthology, IEA based on CCND2 (Hsa)

Further genes annotated to more specific terms (70):
- adamts16 (ADAM metallopeptidase with thrombospondin type 1 motif 16)
- alpi (alkaline phosphatase, intestinal, gene 1)
- alpi.2 (alkaline phosphatase, intestinal, gene 2)
- alpl (alkaline phosphatase, liver/bone/kidney)
- alx4 (ALX homeobox 4)
- anxa5 (annexin A5)
- ar (androgen receptor)
- bok (BCL2 family apoptosis regulator BOK)
- brca2 (BRCA2, DNA repair associated)
- c3 (complement C3)
- casp2 (caspase 2)
- ccl5 (chemokine (C-C motif) ligand 5)
- ccr2 (chemokine (C-C motif) receptor 2)
- cd86 (T-lymphocyte activation antigen CD86)
- cfb (complement factor B)
- colec11 (collectin subfamily member 11)
- cxcl2 (C-X-C motif chemokine ligand 2)
- cxcl8a (C-X-C motif chemokine ligand 8a gene 1)
- cxcl8a.2 (C-X-C motif chemokine ligand 8a gene 2)
- cxcl8b.2 (C-X-C motif chemokine ligand 8b gene 2)
- dmbt1l (deleted in malignant brain tumors 1 protein like)
- dnaaf1 (dynein axonemal assembly factor 1)
- esr1 (estrogen receptor 1)
- gata4 (GATA binding protein 4)
- gfer (growth factor, augmenter of liver regeneration)
- ggt1 (gamma-glutamyltransferase 1)
- gpx3 (glutathione peroxidase 3)
- hnrnph1 (heterogeneous nuclear ribonucleoprotein H1)
- hoxd13 (homeobox D13)
- hsf1 (heat shock transcription factor 1)
- hspd1 (heat shock protein family D (Hsp60) member 1)
- htra2 (htra serine peptidase 2)
- igf1r (insulin like growth factor 1 receptor)
- il6r (interleukin 6 receptor)
- inha (inhibin subunit alpha)
- kdm5a (lysine demethylase 5A)
- LOC100485927 (toll-like receptor 2 type-2)
- LOC100490385 (glutathione S-transferase P 1)
- LOC100491968 (complement C3)
- LOC100492134 (complement C3)
- LOC100492966 (A.superbus venom factor 1)
- LOC100497762 (complement C3)
- LOC100497914 (complement C3)
- LOC101730710 (glutathione S-transferase P 1)
- LOC101734099 (complement C3)
- LOC108646250 (complement C3)
- LOC116406716 (transporter 2, ATP binding cassette subfamily B member)
- lta (lymphotoxin alpha)
- mbl2 (mannose binding lectin 2)
- mhc2-daa (major histocompatibility complex, class II, DA alpha)
- mhc2-dab (major histocompatibility complex, class II, DA beta)
- myd88 (myeloid differentiation primary response 88)
- ngf (nerve growth factor)
- pecam1 (platelet and endothelial cell adhesion molecule 1)
- rxfp2 (relaxin family peptide receptor 2)
- serpina1 (serpin peptidase inhibitor, clade A (alpha-1 antiproteinase, antitrypsin), member 1)
- slc11a1 (solute carrier family 11 member 1)
- slco1b3 (solute carrier organic anion transporter family member 1B3)
- sts (steroid sulfatase)
- syne2 (spectrin repeat containing, nuclear envelope 2)
- tap2 (transporter 2, ATP-binding cassette, sub-family B (MDR/TAP))
- tbx21 (T-box 21)
- tlr2 (toll like receptor 2)
- tlr6 (toll like receptor 6)
- tnf (tumor necrosis factor)
- tp53 (tumor protein p53)
- tp63 (tumor protein p63)
- tp73 (tumor protein p73)
- XB5889249 (provisional ortholog of toll like receptor 1)
- xilr1 (Ig-like receptor 1)

Disease: testicular disease
Pathological processes of the TESTIS.
Identifier: DOID:2519
Synonyms: disorder of testis; testicular diseases; testicular disorder; testis disorder
Parent terms: is a gonadal disease; is a male reproductive system disease
Child terms with annotated genes: IGSF1 deficiency syndrome (1); leprosy (27); cryptorchidism (22); atrophy of testis (1); spermatic cord torsion (2); orchitis (10); Testicular Neoplasms (10)
